Disease: spermatogenic failure 23
Species: Xenopus tropicalis
Database: Alliance of Genome Resources disease annotations
Description: A spermatogenic failure that is characterized by autosomal recessive inheritance of nonobstructive azoospermia that has material basis in mutation in the TEX14 gene on chromosome 17q23.
Identifier: DOID:0070181
Synonyms: SPGF23; TEX14-RELATED CONDITION
Parent terms: is a autosomal recessive disease; is a spermatogenic failure; is a azoospermia
Evidence codes: IEA electronic annotation

Associated genes (1):
- tex14 (testis expressed 14, intercellular bridge forming factor): implicated via orthology, IEA based on TEX14 (Hsa)
